# 17p13.3 microduplication syndrome

Organism: Homo sapiens
Source: Orphanet rare diseases and associated genes

17p13.3 microduplication syndrome is characterized by variable psychomotor delay and dysmorphic features.

Associated genes (2):
- YWHAE (tyrosine 3-monooxygenase/tryptophan 5-monooxygenase activation protein epsilon): role in the phenotype, PMID:21195811
- PAFAH1B1 (platelet activating factor acetylhydrolase 1b regulatory subunit 1): role in the phenotype, PMID:21195811

Identifier: ORPHA:217385
Parent terms: is a Partial duplication of the short arm of chromosome 17 syndrome; is a Multiple congenital anomalies/dysmorphic syndrome-intellectual disability; is a Genetic multiple congenital anomalies/dysmorphic syndrome-intellectual disability
